mannose-1-phosphate guanylyltransferase (GTP) activity
Saccharomyces cerevisiae S288C, Gene Ontology annotations

Catalysis of the reaction: alpha-D-mannose 1-phosphate + GTP = diphosphate + GDP-alpha-D-mannose.

Identifier: GO:0004475
Synonyms: GTP:mannose-1-phosphate guanylyltransferase activity
Parent terms: is a guanylyltransferase activity
Aspect: molecular function
Evidence codes: IBA biological aspect of ancestor; IDA direct assay; IEA electronic annotation; IMP mutant phenotype

Genes annotated directly (1):
- PSA1 (mannose-1-phosphate guanylyltransferase): enables, IDA PMID:9195935; IMP PMID:9195935; IEA; IBA
